# cell projection (GO:0042995)

Organism: Mus musculus
Source: miEAA, GO Annotations indirect mature

microRNAs (202):
mmu-let-7b-5p, mmu-let-7d-5p, mmu-miR-101a-3p, mmu-miR-101b-3p, mmu-miR-1192, mmu-miR-1194, mmu-miR-1195, mmu-miR-122-5p, mmu-miR-124-3p, mmu-miR-124-5p, mmu-miR-1264-3p, mmu-miR-126a-3p, mmu-miR-129-1-3p, mmu-miR-129-2-3p, mmu-miR-129-5p, mmu-miR-1306-5p, mmu-miR-133a-3p, mmu-miR-136-5p, mmu-miR-139-5p, mmu-miR-143-5p, mmu-miR-144-3p, mmu-miR-148a-3p, mmu-miR-148b-3p, mmu-miR-149-5p, mmu-miR-151-5p,
mmu-miR-152-3p, mmu-miR-155-5p, mmu-miR-15a-5p, mmu-miR-16-1-3p, mmu-miR-17-5p, mmu-miR-181a-5p, mmu-miR-181b-5p, mmu-miR-181c-5p, mmu-miR-181d-5p, mmu-miR-182-3p, mmu-miR-188-5p, mmu-miR-1892, mmu-miR-18a-5p, mmu-miR-190a-5p, mmu-miR-1912-3p, mmu-miR-1927, mmu-miR-1929-5p, mmu-miR-1930-5p, mmu-miR-1933-3p, mmu-miR-1936, mmu-miR-1942, mmu-miR-1943-5p, mmu-miR-1946a, mmu-miR-1946b, mmu-miR-1960,
mmu-miR-1966-5p, mmu-miR-19a-3p, mmu-miR-19b-3p, mmu-miR-1a-3p, mmu-miR-1b-5p, mmu-miR-205-5p, mmu-miR-20a-5p, mmu-miR-210-3p, mmu-miR-2136, mmu-miR-214-3p, mmu-miR-216a-5p, mmu-miR-217-5p, mmu-miR-218-5p, mmu-miR-21a-5p, mmu-miR-223-3p, mmu-miR-23a-5p, mmu-miR-24-3p, mmu-miR-26a-5p, mmu-miR-26b-5p, mmu-miR-27a-3p, mmu-miR-27b-3p, mmu-miR-297a-5p, mmu-miR-297b-3p, mmu-miR-297b-5p, mmu-miR-297c-5p,
mmu-miR-298-5p, mmu-miR-29a-3p, mmu-miR-301a-3p, mmu-miR-301b-3p, mmu-miR-3065-5p, mmu-miR-3071-5p, mmu-miR-3074-2-3p, mmu-miR-3077-3p, mmu-miR-3078-5p, mmu-miR-3082-5p, mmu-miR-3089-5p, mmu-miR-3097-3p, mmu-miR-3097-5p, mmu-miR-30e-5p, mmu-miR-31-5p, mmu-miR-3100-5p, mmu-miR-3105-5p, mmu-miR-324-3p, mmu-miR-329-3p, mmu-miR-329-5p, mmu-miR-330-5p, mmu-miR-335-3p, mmu-miR-340-5p, mmu-miR-344d-3p, mmu-miR-344e-3p,
mmu-miR-3471, mmu-miR-3473a, mmu-miR-3473c, mmu-miR-3473d, mmu-miR-3475-3p, mmu-miR-34a-5p, mmu-miR-34b-5p, mmu-miR-34c-5p, mmu-miR-3572-3p, mmu-miR-362-3p, mmu-miR-362-5p, mmu-miR-363-5p, mmu-miR-365-3p, mmu-miR-369-3p, mmu-miR-374b-5p, mmu-miR-377-3p, mmu-miR-383-5p, mmu-miR-410-3p, mmu-miR-425-5p, mmu-miR-449a-5p, mmu-miR-449b, mmu-miR-449c-5p, mmu-miR-450b-3p, mmu-miR-466a-3p, mmu-miR-466d-3p,
mmu-miR-466d-5p, mmu-miR-466e-3p, mmu-miR-466f, mmu-miR-466f-3p, mmu-miR-466f-5p, mmu-miR-466h-5p, mmu-miR-466i-3p, mmu-miR-466i-5p, mmu-miR-466j, mmu-miR-466k, mmu-miR-466l-5p, mmu-miR-466m-3p, mmu-miR-466m-5p, mmu-miR-466n-3p, mmu-miR-466n-5p, mmu-miR-466o-3p, mmu-miR-466q, mmu-miR-467f, mmu-miR-467g, mmu-miR-486a-5p, mmu-miR-489-3p, mmu-miR-494-3p, mmu-miR-495-3p, mmu-miR-499-5p, mmu-miR-503-3p,
mmu-miR-5101, mmu-miR-5104, mmu-miR-5110, mmu-miR-5114, mmu-miR-5133, mmu-miR-5135, mmu-miR-541-5p, mmu-miR-546, mmu-miR-547-3p, mmu-miR-568, mmu-miR-615-5p, mmu-miR-664-3p, mmu-miR-665-3p, mmu-miR-669a-5p, mmu-miR-669c-3p, mmu-miR-669f-3p, mmu-miR-669f-5p, mmu-miR-669l-5p, mmu-miR-669m-3p, mmu-miR-669m-5p, mmu-miR-669p-5p, mmu-miR-672-3p, mmu-miR-672-5p, mmu-miR-673-5p, mmu-miR-674-5p,
mmu-miR-677-5p, mmu-miR-684, mmu-miR-687, mmu-miR-694, mmu-miR-696, mmu-miR-697, mmu-miR-7013-3p, mmu-miR-702-3p, mmu-miR-703, mmu-miR-709, mmu-miR-712-5p, mmu-miR-717, mmu-miR-7212-3p, mmu-miR-7214-5p, mmu-miR-7234-5p, mmu-miR-742-3p, mmu-miR-758-3p, mmu-miR-759, mmu-miR-760-3p, mmu-miR-764-5p, mmu-miR-7a-5p, mmu-miR-7b-5p, mmu-miR-804, mmu-miR-8103, mmu-miR-8118,
mmu-miR-872-5p, mmu-miR-9-5p
